Organism: Pseudomonas aeruginosa PAO1
Source: Gene Ontology annotations
Aspect: biological process
Evidence codes: IEA electronic annotation

Genes annotated directly (1):
- efp (elongation factor P): involved in, IEA

Further genes annotated to more specific terms (37):
ccmC PA5174 PA2403 pcpS PA2393 PA3327 pchF opmQ ccmF pchC fur pvdE pvdO pvdQ gshA pvdN PA2412 pvdP pvdR gshB pchB pvdJ pvcC pvdH pvdA
pvdD pvdT pchD pvdL pchA rhlB ambB PA4198 pvdF pvdG fpvA PA1221

GO term: peptide biosynthetic process
The chemical reactions and pathways resulting in the formation of peptides, compounds of 2 or more (but usually less than 100) amino acids where the alpha carboxyl group of one is bound to the alpha amino group of another. This may include the translation of a precursor protein and its subsequent processing into a functional peptide.
Identifier: GO:0043043
Synonyms: peptide anabolism; peptide biosynthesis; peptide formation; peptide synthesis
Parent terms: is a peptide metabolic process; is a biosynthetic process
Child terms with annotated genes: nonribosomal peptide biosynthetic process (37); peptide antibiotic biosynthetic process (1)
